Compounds and their targets, Probes & Drugs
Organism: Homo sapiens
Each line gives the genes, then the name.

CDC25B (biochemical pActivity 6.72); CDC25A (biochemical pActivity 6.82); CDC25C (biochemical pActivity 7.22) -> M5N36
CDC25B (biochemical pActivity 7.28); CDC25A (biochemical pActivity 7.64); CDC25C (biochemical pActivity 7.64) -> BN-82685
CDC25C (biochemical pActivity 7.05); CDC25B (biochemical pActivity 5.86); CDC25A (biochemical pActivity 6.28) -> M2N12
CDC28 (biochemical pActivity 4.62); PF3D7_1126000 (biochemical pActivity 7.08) -> BORRELIDIN
CDC42 (biochemical pActivity 5.07) -> ZCL 278
CDC42 (biochemical pActivity 6.48) -> CASIN
CDC42 (cellular pActivity 6.0); RAC1 (cellular pActivity 6.0) -> (R)-Ketorolac
CDC42 (inhibitor; biochemical pActivity 5.71); MAP2K1 (inhibitor; biochemical pActivity 5.68); CDK6 (inhibitor; biochemical pActivity 5.79) -> SB-736398
CDC42 (inhibitor; biochemical pActivity 5.8); CDKL5 (inhibitor; biochemical pActivity 5.84) -> GSK1379731A
CDC42 (inhibitor; biochemical pActivity 5.81) -> GSK1379883A
CDC42BPA (biochemical pActivity 6.82); ROCK2 (biochemical pActivity 9.15); ROCK1 (biochemical pActivity 8.47) -> Chroman 1
CDC42BPA (biochemical pActivity 6.9) -> Chroman 1
CDC42BPG (inhibitor; biochemical pActivity 5.96) -> GSK1398460A
CDC7 (biochemical pActivity 5.4) -> WAY-601323
CDC7 (biochemical pActivity 7.05) -> PD070157
CDC7 (biochemical pActivity 7.09) -> PD070159
CDC7 (biochemical pActivity 7.14) -> PD070160
CDC7 (biochemical pActivity 7.17) -> PD070158
CDC7 (biochemical pActivity 7.17) -> PD070162
CDC7 (biochemical pActivity 7.22) -> PD070166
CDC7 (biochemical pActivity 7.24) -> PD070167
CDC7 (biochemical pActivity 7.25) -> PD070173
CDC7 (biochemical pActivity 7.28) -> PD070174
CDC7 (biochemical pActivity 7.28) -> PD084521
CDC7 (biochemical pActivity 7.36) -> PD070175
CDC7 (biochemical pActivity 7.4) -> PD070176
CDC7 (biochemical pActivity 7.41) -> PD070178
CDC7 (biochemical pActivity 7.41) -> PD070180
CDC7 (biochemical pActivity 7.42) -> PD070181
CDC7 (biochemical pActivity 7.64) -> PD070182
CDC7 (biochemical pActivity 7.64) -> PD070186
CDC7 (biochemical pActivity 7.66) -> PD070187
CDC7 (biochemical pActivity 7.73); DBF4 (biochemical pActivity 7.73); ROCK1 (biochemical pActivity 6.09) -> PD134131
CDC7 (biochemical pActivity 7.75) -> PD070189
CDC7 (biochemical pActivity 7.85) -> PD070191
CDC7 (biochemical pActivity 8.1) -> PD070195
CDC7 (biochemical pActivity 8.1) -> PD081287
CDC7 (biochemical pActivity 8.3) -> PD070199
CDC7 (biochemical pActivity 8.4) -> Cdc7-IN-5
CDC7 (biochemical pActivity 8.7) -> PD081967
